CDK11B (cyclin dependent kinase 11B)
Homo sapiens, KEA3, PIPs library

Content: binding partners predicted by PIPs

Interacting proteins (8):
PSEN1, RAF1, PRKCG, TUBA4A, INSR, CDC25A, CDC23, FYN
